# congenital structural myopathy

Organism: Rattus norvegicus
Source: Rat Genome Database disease ontology annotations
Evidence codes: ISO sequence orthology

A myopathy that is characterized by hypotonia, muscle weakness, and delayed development of motor skills.

Genes annotated directly (14):
- Acta1 (actin, alpha 1, skeletal muscle): ISO from ClinVar PMID:10508519
- Ankrd1 (ankyrin repeat domain 1): ISO PMID:14516314
- Bin1 (bridging integrator 1): ISO from CTD PMID:17676042
- Dnm2 (dynamin 2): ISO from ClinVar PMID:16199547; ISO from ClinVar PMID:16227997; ISO from CTD PMID:17376685
- Hacd1 (3-hydroxyacyl-CoA dehydratase 1): ISO from OMIA PMID:11166165
- Ldb3 (LIM domain binding 3): ISO PMID:11696561
- Mtm1 (myotubularin 1): ISO from CTD PMID:17376685; ISO PMID:8640223
- Myf6 (myogenic factor 6): ISO from ClinVar PMID:11053684; ISO PMID:11053684
- Myh7 (myosin heavy chain 7): ISO from ClinVar PMID:10024460; ISO from ClinVar PMID:10563488; ISO from ClinVar PMID:28265379; 6 more
- Neb (nebulin): ISO from ClinVar PMID:25741868
- Ryr1 (ryanodine receptor 1): ISO from ClinVar PMID:10051009; ISO from ClinVar PMID:10097181; ISO from CTD PMID:17376685; 5 more
- Selenon (selenoprotein N): ISO from ClinVar PMID:12192640
- Tpm3 (tropomyosin 3): ISO from CTD; ISO from ClinVar PMID:12467750
- Ttn (titin): ISO from ClinVar PMID:22335739

Genes annotated directly: ISO from CTD (4):
Mtmr14, Orai1, Stim1, Ccdc78

Further genes annotated to more specific terms (39):
Flnb, Pln, Srpk3, Hspb8, Fhl1, Fars2, Bicd2, Dnmt1, Myl2, Cav3, Cyp1b1, Ky, Pyroxd1, Ascc1, Myot, Tor1aip1, Chchd10, Scn11a, Des, Unc45b, Klhl31, Gtf3c5, Flnc, Chrnd, Svil,
Sftpc, Lama2, Kbtbd13, Col6a2, Cryab, Flna, Col4a1, Capn3, Speg, Gyg1, Bag3, Trip4, Syne1, Map3k20

Identifier: DOID:422
Synonyms: congenital fiber type disproportion myopathy; congenital non progressive myopathies; congenital non-progressive myopathy; congenital structural myopathies
Parent terms: is a physical disorder; is a congenital myopathy; is a Developmental Disease
Child terms with annotated genes: myofibrillar myopathy (25); congenital myopathy 1B (3); distal myopathy Tateyama type (1); autosomal recessive centronuclear myopathy (6); centronuclear myopathy 2 (3); centronuclear myopathy 1 (4); centronuclear myopathy 4 (1); centronuclear myopathy X-linked (1); centronuclear myopathy (21); Actin-Accumulation Myopathy (3); Myosclerosis, Autosomal Recessive (1)
